GO term: phosphatidylserine-phosphatidylinositol-4-phosphate exchange activity
Species: Saccharomyces cerevisiae S288C
Database: Gene Ontology annotations
Description: Catalysis of the reaction: a 1,2-diacyl-sn-glycero-3-phospho-(1D-myo-inositol 4-phosphate)(out) + a 1,2-diacyl-sn-glycero-3-phospho-L-serine(in) = a 1,2-diacyl-sn-glycero-3-phospho-(1D-myo-inositol 4-phosphate)(in) + a 1,2-diacyl-sn-glycero-3-phospho-L-serine(out). This reaction results in the exchange of phosphatidylserine (PS) for phosphatidylinositol-4-phosphate (PI(4)P) between membranes.
Identifier: GO:0160270
Parent terms: is a phosphatidylserine transfer activity; is a lipid exchange activity
Aspect: molecular function
Evidence codes: IDA direct assay; IEA electronic annotation; ISA sequence alignment

Genes annotated directly (2):
- OSH6 (oxysterol-binding protein OSH6): enables, IDA (has input 3-sn-phosphatidyl-L-serine(1-); has input 1-phosphatidyl-1D-myo-inositol 4-phosphate(3-); has output 3-sn-phosphatidyl-L-serine(1-); has output 1-phosphatidyl-1D-myo-inositol 4-phosphate(3-)) PMID:26206936; IDA PMID:26206936; IEA
- OSH7 (oxysterol-binding protein related protein OSH7): enables, IDA PMID:26206936; IEA; ISA (part of intermembrane phospholipid transfer; occurs in endoplasmic reticulum-plasma membrane contact site; has input 3-sn-phosphatidyl-L-serine(1-); has input 1-phosphatidyl-1D-myo-inositol 4-phosphate(3-); has output 3-sn-phosphatidyl-L-serine(1-)) PMID:11238399
